Organism: Homo sapiens
Source: Enrichr library PFOCR Pathways 2023
Set type: genes read from a pathway figure of a published paper
Resource: https://pfocr.wikipathways.org/

Genes (13):
- GRIP1 (glutamate receptor interacting protein 1)
- IFNAR1 (interferon alpha and beta receptor subunit 1)
- IFNAR2 (interferon alpha and beta receptor subunit 2)
- IRF3 (interferon regulatory factor 3)
- IRF7 (interferon regulatory factor 7)
- IRF9 (interferon regulatory factor 9)
- JAK1 (Janus kinase 1)
- MYD88 (MYD88 innate immune signal transduction adaptor)
- STAT1 (signal transducer and activator of transcription 1)
- STAT2 (signal transducer and activator of transcription 2)
- TLR3 (toll like receptor 3)
- TLR4 (toll like receptor 4)
- TYK2 (tyrosine kinase 2)

Set: PMC5417249 F1
Study: PMC5417249
